Organism: Homo sapiens
Source: Probes & Drugs

Targets (4):
- FTL (ferritin light chain): biochemical pActivity 4.55
- IMPA1 (inositol monophosphatase 1): biochemical pActivity 7.35
- MAPT (microtubule associated protein tau): biochemical pActivity 4.88
- TP53 (tumor protein p53): biochemical pActivity 4.5

Compound: PD230976
